GO term: postsynaptic neurotransmitter receptor cycle
Species: Homo sapiens
Database: Gene Ontology annotations
Description: The process during which neurotransmitter receptors in the postsynaptic specialization membrane are recycled via the endosome. This cycle includes release from anchoring (trapping), diffusion in the synaptic membrane to the postsynaptic endocytic region, endocytosis, transport to the endosome, recycling in the endosome, transport back the synaptic membrane and subsequent trapping in the postsynaptic specialization membrane.
Identifier: GO:0099630
Parent terms: is a establishment of localization in cell; is a neurotransmitter receptor cycle
Aspect: biological process
Evidence codes: IBA biological aspect of ancestor; IEA electronic annotation; ISS sequence or structural similarity

Genes annotated directly (4):
- AKAP5 (A-kinase anchoring protein 5): involved in, ISS (part of synapse assembly)
- CALY (calcyon neuron specific vesicular protein): involved in, IBA
- NSG1 (neuronal vesicle trafficking associated 1): involved in, ISS; IBA; IEA
- NSG2 (neuronal vesicle trafficking associated 2): involved in, IBA
